# myosin complex

Organism: Caenorhabditis elegans
Source: Gene Ontology annotations
Aspect: cellular component
Evidence codes: IEA electronic annotation

A protein complex, formed of one or more myosin heavy chains plus associated light chains and other proteins, that functions as a molecular motor; uses the energy of ATP hydrolysis to move actin filaments or to move vesicles or other cargo on fixed actin filaments; has magnesium-ATPase activity and binds actin. Myosin classes are distinguished based on sequence features of the motor, or head, domain, but also have distinct tail regions that are believed to bind specific cargoes.

Genes annotated directly: part of, IEA (19):
- hum-1 (Unconventional myosin-Ie)
- hum-10 (Myosin motor domain-containing protein)
- hum-2 (Dilute domain-containing protein;Myosin motor domain-containing protein)
- hum-4 (Myosin motor domain-containing protein)
- hum-5 (Unconventional myosin-Id)
- hum-6 (Unconventional myosin heavy chain 6)
- hum-7 (Unconventional myosin-IXa-like)
- hum-8 (Myosin motor domain-containing protein)
- myo-1 (Myosin-1)
- myo-2 (Myosin-2)
- myo-3 (Myosin-3)
- myo-5 (MYOsin heavy chain structural genes)
- myo-6 (Myosin motor domain-containing protein;Myosin_tail_1 domain-containing protein)
- nmy-1 (Myosin-11)
- nmy-2 (Myosin-11)
- nmy-3 (Myosin motor domain-containing protein)
- spe-15 (Myosin VI cargo binding domain-containing protein;Myosin motor domain-containing protein)
- unc-15 (Paramyosin)
- unc-54 (Myosin-4)

Further genes annotated to more specific terms (10):
- C18C4.7 (GRIP domain-containing protein;Golgin-84)
- cal-7 (EF-hand domain-containing protein)
- hcp-2 (HoloCentric chromosome binding Protein)
- mlc-1 (Myosin regulatory light chain 1)
- mlc-2 (Myosin regulatory light chain 2)
- mlc-3 (EF-hand domain-containing protein;Myosin, essential light chain)
- mlc-4 (Myosin regulatory light chain)
- mlc-5 (Myosin-2 essential light chain)
- mlc-6 (EF-hand domain-containing protein)
- mlc-7 (EF-hand domain-containing protein)

Identifier: GO:0016459
Parent terms: is a protein-containing complex; part of actin cytoskeleton
Child terms with annotated genes: myosin II complex (19); unconventional myosin complex (1)
